Organism: Saccharomyces cerevisiae S288C
Source: Saccharomyces Genome Database phenotype annotations

Genes whose perturbation gives this phenotype (158):
- AAT2: null, classical genetics, medium sensitivity to NaAsO2 PMID:18394190
- ACK1: null, classical genetics, low sensitivity to NaAsO2 PMID:18394190
- ACL1: null, classical genetics, low sensitivity to NaAsO2 PMID:18394190
- ADA2 (chromatin-binding transcription regulator ADA2): null, classical genetics, low sensitivity to NaAsO2 PMID:18394190
- AFT1: null, classical genetics, low sensitivity to NaAsO2 PMID:18394190
- ALF1: null, classical genetics, medium sensitivity to NaAsO2 PMID:18394190
- ARD1: null, classical genetics, medium sensitivity to NaAsO2 PMID:18394190
- ARE1: null, classical genetics, medium sensitivity to NaAsO2 PMID:18394190
- ARO2: null, classical genetics, medium sensitivity to NaAsO2 PMID:18394190
- ARP8: null, classical genetics, low sensitivity to NaAsO2 PMID:18394190
- ATG15 (triglyceride lipase ATG15): null, classical genetics, low sensitivity to NaAsO2 PMID:18394190
- ATG29: null, classical genetics, low sensitivity to NaAsO2 PMID:18394190
- ATX2: null, classical genetics, low sensitivity to NaAsO2 PMID:18394190
- BEM2: null, classical genetics, low sensitivity to NaAsO2 PMID:18394190
- BRE5: null, classical genetics, low sensitivity to NaAsO2 PMID:18394190
- BRO1 (Bro1p): null, classical genetics, medium sensitivity to NaAsO2 PMID:18394190
- BUB3: null, classical genetics, medium sensitivity to NaAsO2 PMID:18394190
- BUL1: null, classical genetics, medium sensitivity to NaAsO2 PMID:18394190
- CCR4: null, classical genetics, low sensitivity to NaAsO2 PMID:18394190
- CCS1: null, classical genetics, low sensitivity to NaAsO2 PMID:18394190
- CDC10: null, classical genetics, medium sensitivity to NaAsO2 PMID:18394190
- CDC26: null, classical genetics, medium sensitivity to NaAsO2 PMID:18394190
- CHS5: null, classical genetics, medium sensitivity to NaAsO2 PMID:18394190
- CIK1: null, classical genetics, medium sensitivity to NaAsO2 PMID:18394190
- CLC1: null, classical genetics, low sensitivity to NaAsO2 PMID:18394190
- CSF1: null, classical genetics, low sensitivity to NaAsO2 PMID:18394190
- CTF8: null, classical genetics, medium sensitivity to NaAsO2 PMID:18394190
- CTK3: null, classical genetics, low sensitivity to NaAsO2 PMID:18394190
- CTR1: null, classical genetics, low sensitivity to NaAsO2 PMID:18394190
- CYS4: null, classical genetics, low sensitivity to NaAsO2 PMID:18394190
- DBF2: null, classical genetics, medium sensitivity to NaAsO2 PMID:18394190
- DCC1: null, classical genetics, medium sensitivity to NaAsO2 PMID:18394190
- DIA2: null, classical genetics, low sensitivity to NaAsO2 PMID:18394190
- DOA1: null, classical genetics, medium sensitivity to NaAsO2 PMID:18394190
- DRS2: null, classical genetics, low sensitivity to NaAsO2 PMID:18394190
- ECM33: null, classical genetics, medium sensitivity to NaAsO2 PMID:18394190
- ERG2: null, classical genetics, medium sensitivity to NaAsO2 PMID:18394190
- ERG24: null, classical genetics, medium sensitivity to NaAsO2 PMID:18394190
- ERG6: null, classical genetics, medium sensitivity to NaAsO2 PMID:18394190
- FAB1: null, classical genetics PMID:17434123; null, classical genetics, medium sensitivity to NaAsO2 PMID:18394190
- FIG4: null, classical genetics, medium sensitivity to NaAsO2 PMID:18394190
- FIS1: null, classical genetics, low sensitivity to NaAsO2 PMID:18394190
- FTR1: null, classical genetics, low sensitivity to NaAsO2 PMID:18394190
- FUR4 (uracil permease): null, classical genetics, medium sensitivity to NaAsO2 PMID:18394190
- GAL11: null, classical genetics, low sensitivity to NaAsO2 PMID:18394190
- GCN5 (histone acetyltransferase GCN5): null, classical genetics, medium sensitivity to NaAsO2 PMID:18394190
- GEP4: null, classical genetics, low sensitivity to NaAsO2 PMID:18394190
- GET3: null, classical genetics, low sensitivity to NaAsO2 PMID:18394190
- GLY1: null, classical genetics, medium sensitivity to NaAsO2 PMID:18394190
- GRE2: null, classical genetics, low sensitivity to NaAsO2 PMID:18394190
- GSH1: null, classical genetics, low sensitivity to NaAsO2 PMID:18394190
- HFI1: null, classical genetics, medium sensitivity to NaAsO2 PMID:18394190
- HOG1: null, classical genetics, medium sensitivity to NaAsO2 PMID:18394190
- HOM6: null, classical genetics, low sensitivity to NaAsO2 PMID:18394190
- HUR1 (Hur1p): null, classical genetics, medium sensitivity to NaAsO2 PMID:18394190
- LDB19: null, classical genetics, medium sensitivity to NaAsO2 PMID:18394190
- MAC1: null, classical genetics, low sensitivity to NaAsO2 PMID:18394190
- MAL31 (maltose permease): null, classical genetics, low sensitivity to NaAsO2 PMID:18394190
- MAY24 (May24p): null, classical genetics, medium sensitivity to NaAsO2 PMID:18394190
- MEI5: null, classical genetics, low sensitivity to NaAsO2 PMID:18394190
- MF(ALPHA)1 (Mf(Alpha)1p): null, classical genetics, medium sensitivity to NaAsO2 PMID:18394190
- MMS22: null, classical genetics, low sensitivity to NaAsO2 PMID:18394190
- MRP17: null, classical genetics, medium sensitivity to NaAsO2 PMID:18394190
- MTC6: null, classical genetics, medium sensitivity to NaAsO2 PMID:18394190
- NGG1 (histone acetyltransferase NGG1): null, classical genetics, low sensitivity to NaAsO2 PMID:18394190
- NPP1: null, classical genetics, medium sensitivity to NaAsO2 PMID:18394190
- NUM1: null, classical genetics PMID:17434123
- NUP170: null, classical genetics, medium sensitivity to NaAsO2 PMID:18394190
- PAU24 (seripauperin PAU24): null, classical genetics, medium sensitivity to NaAsO2 PMID:18394190
- PBS2: null, classical genetics, medium sensitivity to NaAsO2 PMID:18394190
- PEP12: null, classical genetics, medium sensitivity to NaAsO2 PMID:18394190
- PEP3: null, classical genetics, low sensitivity to NaAsO2 PMID:18394190
- PEP5: null, classical genetics, medium sensitivity to NaAsO2 PMID:18394190
- PEP7: null, classical genetics, medium sensitivity to NaAsO2 PMID:18394190
- PHO85: null, classical genetics, medium sensitivity to NaAsO2 PMID:18394190
- PHO86: null, classical genetics, medium sensitivity to NaAsO2 PMID:18394190
- PIN4: null, classical genetics, low sensitivity to NaAsO2 PMID:18394190
- PKR1 (Pkr1p): null, classical genetics, low sensitivity to NaAsO2 PMID:18394190
- POP2: null, classical genetics, low sensitivity to NaAsO2 PMID:18394190
- POS5: null, classical genetics, low sensitivity to NaAsO2 PMID:18394190
- PRO2: null, classical genetics, medium sensitivity to NaAsO2 PMID:18394190
- PTC6: null, classical genetics, medium sensitivity to NaAsO2 PMID:18394190
- RGP1 (Rgp1p): null, classical genetics, low sensitivity to NaAsO2 PMID:18394190
- RIM101: null, classical genetics, medium sensitivity to NaAsO2 PMID:18394190
- RIM20: null, classical genetics, low sensitivity to NaAsO2 PMID:18394190
- RIM21: null, classical genetics, low sensitivity to NaAsO2 PMID:18394190
- RIM8: null, classical genetics, low sensitivity to NaAsO2 PMID:18394190
- RNY1: null, classical genetics, medium sensitivity to NaAsO2 PMID:18394190
- RPB9: null, classical genetics, low sensitivity to NaAsO2 PMID:18394190
- RPL14A (60S ribosomal protein eL14 RPL14A): null, classical genetics, low sensitivity to NaAsO2 PMID:18394190
- RPN4: null, classical genetics, low sensitivity to NaAsO2 PMID:18394190
- RRT12: null, classical genetics, medium sensitivity to NaAsO2 PMID:18394190
- RVS167: null, classical genetics, low sensitivity to NaAsO2 PMID:18394190
- SAC1: null, classical genetics, medium sensitivity to NaAsO2 PMID:18394190
- SAC3: null, classical genetics, low sensitivity to NaAsO2 PMID:18394190
- SAC6: null, classical genetics, medium sensitivity to NaAsO2 PMID:18394190
- SCP160: null, classical genetics, low sensitivity to NaAsO2 PMID:18394190
- SEC22: null, classical genetics, medium sensitivity to NaAsO2 PMID:18394190
- SHP1: null, classical genetics, low sensitivity to NaAsO2 PMID:18394190
- SIC1: null, classical genetics, low sensitivity to NaAsO2 PMID:18394190
- SIN3: null, classical genetics, medium sensitivity to NaAsO2 PMID:18394190
- SLA1: null, classical genetics, medium sensitivity to NaAsO2 PMID:18394190
- SND3 (Snd3p): null, classical genetics, low sensitivity to NaAsO2 PMID:18394190
- SNF12: null, classical genetics, low sensitivity to NaAsO2 PMID:18394190
- SNF7: null, classical genetics, medium sensitivity to NaAsO2 PMID:18394190
- SNF8: null, classical genetics, low sensitivity to NaAsO2 PMID:18394190
- SOD1: null, classical genetics, low sensitivity to NaAsO2 PMID:18394190
- SRN2: null, classical genetics, medium sensitivity to NaAsO2 PMID:18394190
- SSN3: null, classical genetics, low sensitivity to NaAsO2 PMID:18394190
- STE11: null, classical genetics, low sensitivity to NaAsO2 PMID:18394190
- STP22: null, classical genetics, low sensitivity to NaAsO2 PMID:18394190
- TAF14: null, classical genetics, medium sensitivity to NaAsO2 PMID:18394190
- TED1: null, classical genetics, medium sensitivity to NaAsO2 PMID:18394190
- THP2 (Thp2p): null, classical genetics, medium sensitivity to NaAsO2 PMID:18394190
- TIF3: null, classical genetics, medium sensitivity to NaAsO2 PMID:18394190
- TLG2: null, classical genetics, low sensitivity to NaAsO2 PMID:18394190
- TNA1: null, classical genetics, medium sensitivity to NaAsO2 PMID:18394190
- TOM5: null, classical genetics, medium sensitivity to NaAsO2 PMID:18394190
- TUS1: null, classical genetics PMID:17434123
- UBP6: null, classical genetics, medium sensitivity to NaAsO2 PMID:18394190
- UME6: null, classical genetics, low sensitivity to NaAsO2 PMID:18394190
- URE2: null, classical genetics, medium sensitivity to NaAsO2 PMID:18394190
- VMA1: null, classical genetics, low sensitivity to NaAsO2 PMID:18394190
- VMA10: null, classical genetics, medium sensitivity to NaAsO2 PMID:18394190
- VMA11: null, classical genetics, low sensitivity to NaAsO2 PMID:18394190
- VMA13: null, classical genetics, medium sensitivity to NaAsO2 PMID:18394190
- VMA16: null, classical genetics, medium sensitivity to NaAsO2 PMID:18394190
- VMA2: null, classical genetics, low sensitivity to NaAsO2 PMID:18394190
- VMA21: null, classical genetics, medium sensitivity to NaAsO2 PMID:18394190
- VMA22 (Vma22p): null, classical genetics, low sensitivity to NaAsO2 PMID:18394190
- VMA3: null, classical genetics, medium sensitivity to NaAsO2 PMID:18394190
- VMA4: null, classical genetics, medium sensitivity to NaAsO2 PMID:18394190
- VMA5: null, classical genetics, medium sensitivity to NaAsO2 PMID:18394190
- VMA6: null, classical genetics, medium sensitivity to NaAsO2 PMID:18394190
- VMA7: null, classical genetics, low sensitivity to NaAsO2 PMID:18394190
- VMA8: null, classical genetics, medium sensitivity to NaAsO2 PMID:18394190
- VMA9: null, classical genetics, medium sensitivity to NaAsO2 PMID:18394190
- VPH2: null, classical genetics, medium sensitivity to NaAsO2 PMID:18394190
- VPS13: null, classical genetics, low sensitivity to NaAsO2 PMID:18394190
- VPS16: null, classical genetics, low sensitivity to NaAsO2 PMID:18394190
- VPS25: null, classical genetics, low sensitivity to NaAsO2 PMID:18394190
- VPS27: null, classical genetics, low sensitivity to NaAsO2 PMID:18394190
- VPS28: null, classical genetics, low sensitivity to NaAsO2 PMID:18394190
- VPS3: null, classical genetics, low sensitivity to NaAsO2 PMID:18394190
- VPS30: null, classical genetics, low sensitivity to NaAsO2 PMID:18394190
- VPS36 (ESCRT-II subunit protein VPS36): null, classical genetics, medium sensitivity to NaAsO2 PMID:18394190
- VPS38: null, classical genetics, low sensitivity to NaAsO2 PMID:18394190
- VPS41: null, classical genetics, low sensitivity to NaAsO2 PMID:18394190
- VPS51: null, classical genetics, medium sensitivity to NaAsO2 PMID:18394190
- VPS54: null, classical genetics, high sensitivity to NaAsO2 PMID:18394190
- VPS8: null, classical genetics, low sensitivity to NaAsO2 PMID:18394190
- XRN1: null, classical genetics, medium sensitivity to NaAsO2 PMID:18394190
- XRS2: null, classical genetics, low sensitivity to NaAsO2 PMID:18394190
- YAP1: null, classical genetics, medium sensitivity to NaAsO2 PMID:18394190
- YCF1: null, classical genetics PMID:17434123; null, classical genetics, medium sensitivity to NaAsO2 PMID:18394190
- YCL001W-A (uncharacterized protein): null, classical genetics, medium sensitivity to NaAsO2 PMID:18394190
- YDJ1: null, classical genetics, low sensitivity to NaAsO2 PMID:18394190
- YME1: null, classical genetics, medium sensitivity to NaAsO2 PMID:18394190

Phenotype: metal resistance: decreased (arsenite ion)
Parent terms: is a metal resistance: decreased
